Organism: Homo sapiens
Source: miEAA, miRPathDB GO Biological process mature

microRNAs (3):
- hsa-miR-4418
- hsa-miR-509-3-5p
- hsa-miR-509-5p

microRNA set: negative regulation of lipase activity
